panitumumab pharmacodynamics pathway
Homo sapiens, Rat Genome Database Pathway Ontology annotations

The pathway of panitumumab-target interaction and of the biochemical or physiological responses to drug. The drug interferes with the epidermal growth factor receptor (EGFR) and is used for the treatment of certain cancer types. Genetic variations can cause differences in the response of the organism to the drug.

Identifier: PW:0002376
Parent terms: is a panitumumab drug pathway
Evidence codes: EXP inferred from experiment

Genes annotated directly (1):
- EGFR (epidermal growth factor receptor): EXP from SMPDB
